Organism: Homo sapiens
Source: Harmonizome dataset GO Biological Process Annotations 2023
Set type: biological process
Association: gene-biological process associations from curated gene annotations
Measurement: association by literature curation

Genes (10):
- GPR137B (G protein-coupled receptor 137B)
- P2RX7 (purinergic receptor P2X 7)
- UBASH3B (ubiquitin associated and SH3 domain containing B)
- IL6 (interleukin 6)
- CALCA (calcitonin related polypeptide alpha)
- TMEM119 (transmembrane protein 119)
- GPR137 (G protein-coupled receptor 137)
- CARTPT (CART prepropeptide)
- INPP5D (inositol polyphosphate-5-phosphatase D)
- TNFAIP3 (TNF alpha induced protein 3)

Set: negative regulation of bone resorption
Any process that stops, prevents, or reduces the frequency, rate or extent of bone resorption. (Gene Ontology, GO_0045779)
Link: http://amigo.geneontology.org/amigo/term/GO_0045779
